Ion channel transport
Rattus norvegicus, Reactome, Enrichment Map gene sets

Identifier: R-RNO-983712.1
Note: members projected from human orthologs

Genes (162):
Ano1, Ano10, Ano2, Ano3, Ano4, Ano5, Ano6, Ano7, Ano8, Ano9, Asic1, Asic2, Asic3, Asic4, Asic5, Asph, Atp10a, Atp10b, Atp10d, Atp11a, Atp11b, Atp11c, Atp12a, Atp13a1, Atp13a2,
Atp13a4, Atp13a5, Atp1a1, Atp1a2, Atp1a3, Atp1a4, Atp1b1, Atp1b2, Atp1b3, Atp2a1, Atp2a2, Atp2a3, Atp2b1, Atp2b2, Atp2b3, Atp2b4, Atp2c1, Atp2c2, Atp4a, Atp4b, Atp6ap1, Atp6v0a1, Atp6v0a4, Atp6v0b, Atp6v0c,
Atp6v0d1, Atp6v0d2, Atp6v0e1, Atp6v0e2, Atp6v1a, Atp6v1b1, Atp6v1b2, Atp6v1c1, Atp6v1c2, Atp6v1d, Atp6v1e1, Atp6v1e2, Atp6v1f, Atp6v1g1, Atp6v1g2, Atp6v1g3, Atp6v1h, Atp7a, Atp7b, Atp8a1, Atp8a2, Atp8b1, Atp8b2, Atp8b3, Atp8b4,
Atp9a, Atp9b, Best1, Best2, Best3, Best4, Bsnd, Calm3, Camk2a, Camk2b, Camk2d, Camk2g, Clca1, Clca2, Clca4, Clcn1, Clcn2, Clcn4, Clcn5, Clcn6, Clcn7, Clcnka, Clcnkb, Clic2, Fkbp1b,
Fxyd1, Fxyd2, Fxyd3, Fxyd4, Fxyd6, Fxyd7, Mcoln1, Mcoln2, Mcoln3, Nalcn, Nedd4l, Ostm1, Pdzd11, Pln, Raf1, Rps27a, Ryr1, Ryr2, Scnn1a, Scnn1b, Scnn1g, Sgk1, Sgk2, Sgk3, Slc17a3,
Sri, Stom, Stoml3, Tcirg1, Tpcn1, Tpcn2, Trdn, Trpa1, Trpc1, Trpc3, Trpc4, Trpc4ap, Trpc5, Trpc7, Trpm1, Trpm2, Trpm3, Trpm4, Trpm5, Trpm6, Trpm7, Trpm8, Trpv1, Trpv2, Trpv3,
Trpv4, Trpv5, Trpv6, Ttyh1, Ttyh2, Ttyh3, Ubb, Ubbl1, Ubc, Unc79, Unc80, Wwp1
